KCNIP4 (Homo sapiens): relations recorded in MSigDB transcription factor motif sets

KCNIP4 has its expression controlled by ESR1; FOXA1; FOXO4; FOXQ1; LEF1 [PMID 17709391]; MAZ; NFIL3; PITX2; POU2F1; TCF3; ZEB1.